Organism: Gallus gallus
Source: Gene Ontology annotations
Aspect: molecular function
Evidence codes: IEA electronic annotation

Genes annotated directly (1):
- AKR1D1 (aldo-keto reductase family 1 member D1): enables, IEA

GO term: Delta4-3-oxosteroid 5beta-reductase activity
Catalysis of the reaction: a 3-oxo-5beta-steroid + NADP+ = a 3-oxo-Delta(4)-steroid + H+ + NADPH. The enzyme from human efficiently catalyzes the reduction of progesterone, androstenedione, 17alpha-hydroxyprogesterone and testosterone to 5beta-reduced metabolites; it can also act on aldosterone, corticosterone and cortisol, but to a lesser extent. The bile acid intermediates 7alpha,12alpha-dihydroxy-4-cholesten-3- one and 7alpha-hydroxy-4-cholesten-3-one can also act as substrates.
Identifier: GO:0047787
Synonyms: 3-oxo-5beta-steroid:NADP+ delta4-oxidoreductase activity; 3-oxo-Delta(4)-steroid 5-beta-reductase activity; 3-oxo-Delta4-steroid 5beta-reductase activity; Delta4-3-oxosteroid 5-beta-reductase activity
Parent terms: is a enone reductase activity
